Organism: Mus musculus
Source: miEAA, GO Annotations indirect mature

microRNAs (8):
mmu-miR-467f, mmu-miR-17-5p, mmu-miR-669c-3p, mmu-miR-466q, mmu-miR-337-3p, mmu-miR-466f-3p, mmu-miR-6970-3p, mmu-miR-3069-3p

microRNA set: 8-hydroxy-dADP phosphatase activity (GO:0044717)
